Organism: Homo sapiens
Source: miEAA, miRPathDB GO Biological process mature

microRNAs (19):
hsa-miR-128-1-5p hsa-miR-128-2-5p hsa-miR-145-5p hsa-miR-152-3p hsa-miR-184 hsa-miR-185-5p hsa-miR-22-3p hsa-miR-29a-3p hsa-miR-29b-3p hsa-miR-29c-3p hsa-miR-30a-3p hsa-miR-30e-3p hsa-miR-34a-3p hsa-miR-423-5p hsa-miR-429 hsa-miR-4720-3p hsa-miR-494-3p hsa-miR-5091 hsa-miR-92a-1-5p

microRNA set: regulation of monocyte differentiation
